# abnormal horizontal vestibuloocular reflex

Organism: Mus musculus
Source: Mouse Genome Informatics, Mammalian Phenotype annotations of single-gene genotypes

any anomaly in the nystagmus or deviation of the eyes in response to stimulation along the horizontal axis of the vestibular system

Genes whose perturbation gives this phenotype (2):
- Ahr (aryl-hydrocarbon receptor): Ahr<tm1Yfk>/Ahr<tm1Yfk> PMID:23301081
- Zic3 (zinc finger protein of the cerebellum 3): Zic3<Bn>/0 PMID:15450095

Identifier: MP:0011042
Parent terms: is a abnormal vestibuloocular reflex
